microRNA set: Btc
Species: Mus musculus
Database: miEAA, miRTarBase mature

microRNAs (6):
mmu-miR-3474, mmu-miR-5125, mmu-miR-5127, mmu-miR-150-5p, mmu-miR-3110-5p, mmu-miR-3087-3p
